Organism: Homo sapiens
Source: Harmonizome dataset HMDB Metabolites of Enzymes
Set type: metabolite
Association: protein-metabolite associations by manual literature curation
Measurement: association by literature curation

Genes (108):
AGK AKAP13 ARAF ARHGAP29 ARHGAP45 ARHGEF2 ARHGEF28 AWAT1 AWAT2 BRAF CDC42BPA CDC42BPB CDC42BPG CDIPT CDS1 CDS2 CEL CHPT1 CIT DAGLA DAGLB DEF8 DGAT1 DGAT2 DGAT2L6
DGKA DGKB DGKD DGKE DGKG DGKH DGKI DGKK DGKQ GAL3ST1 GMIP KSR1 KSR2 LIPC LIPE LIPF LIPG LPL MOGAT1 MOGAT2 MOGAT3 MYO9B PCYT1A PGS1 PITPNM1
PLCB1 PLCB2 PLCB3 PLCB4 PLCD1 PLCD3 PLCD4 PLCE1 PLCG1 PLCG2 PLCH1 PLCH2 PLCZ1 PLEKHM1 PLEKHM3 PLPP1 PLPP2 PLPP3 PNLIP PNLIPRP1 PNLIPRP2 PNLIPRP3 PNPLA2 PNPLA3 PNPLA4
PRKCA PRKCB PRKCD PRKCE PRKCG PRKCH PRKCI PRKCQ PRKCZ PRKD1 PRKD2 PRKD3 RAF1 RAPGEF2 RASGRP1 RASGRP2 RASGRP4 RASSF1 ROCK1 ROCK2 SGMS1 SGMS2 SLC27A1 STAC3 TNS2
TRPC3 TRPC6 TRPC7 UNC13A UNC13B UNC13C VAV2 VAV3

Gene list: DG(18:1n7/0:0/18:1n9)
Link: http://www.hmdb.ca/metabolites/HMDB56178
